cutaneous lupus erythematosus
Rattus norvegicus, Alliance of Genome Resources disease annotations

A lupus erythematosus that causes skin lesions on parts of the body that are exposed to sunlight.

Identifier: DOID:0050169
Synonyms: subacute cutaneous lupus erythematosus
Parent terms: is a skin disease; is a connective tissue disease; is a lupus erythematosus
Child terms with annotated genes: Chilblain lupus (2)
Evidence codes: IEA electronic annotation

Associated genes (10):
- Nat2 (N-acetyltransferase 2): implicated via orthology, IEA based on NAT2 (Hsa)
- Trex1 (three prime repair exonuclease 1): implicated via orthology, IEA based on Trex1 (Mmu)
- RT1-Ba (RT1 class II, locus Ba): implicated via orthology, IEA based on HLA-DQA1 (Hsa)
- Il17a (interleukin 17A): marker via orthology, IEA based on IL17A (Hsa)
- Nat3 (N-acetyltransferase 3): implicated via orthology, IEA based on NAT2 (Hsa)
- Ccr3 (C-C motif chemokine receptor 3): marker via orthology, IEA based on CCR3 (Hsa)
- Cd40 (CD40 molecule): marker via orthology, IEA based on CD40 (Hsa)
- Nat1 (N-acetyltransferase 1): implicated via orthology, IEA based on NAT2 (Hsa)
- Anxa1 (annexin A1): implicated via orthology, IEA based on ANXA1 (Hsa)
- Cd40lg (CD40 ligand): marker via orthology, IEA based on CD40LG (Hsa)

Further genes annotated to more specific terms (1):
Samhd1
